Organism: Homo sapiens
Source: ChEA3 tissue library, cervix
Content: genes co-expressed with the factor in samples of this tissue

Co-expressed genes (299):
TNKS2, TMTC2, RP11-74D7.1, AKAP11, RBMS1, RP11-174O3.3, CACHD1, KIF7, PYGO1, CLASP1, FAM120B, COL27A1, AC007256.5, MRAP2, ZFPM2, CYP4A22, SETBP1, PTPN14, SHMT1P1, HIPK2, RP11-290L1.4, U51561.1, ZDHHC21, YLPM1, KIRREL1,
NANOGP5, UBE2CP1, OR7E117P, EDDM3CP, PPIAP30, OFD1P17, LRRC4, TNPO1, CHODL, TJP1, ZNF462, USP48, DYRK1A, SPDYE8, ARHGAP35, RPS20P33, TRAK2, RP5-916O11.3, GLI3, PLET1, NOP9, RP11-274J7.3, RP11-556O9.3, CBX3P5, SF3A3P1,
LIN28AP1, COQ10BP2, ZNF217, OR11A1, AC013461.1, CSRNP2, RAB15, RPS3P2, TNRC6A, NUDT16, ATP9A, EEF1B2P7, AC023271.1, EIF4BP5, ANKRD18A, PCNX4, LATS1, USP40, RP11-629O1.3, SH3GL1P1, QRSL1P3, GPRC5B, CACNB1, SNX18P3, PLCG1,
COX7A1, KRT8P4, RP11-572M11.2, RP11-1060J15.3, FADS2, RP11-214K3.5, ALS2, TRIP12, SCRN1, FADS1, SEPTIN7P1, PALM2AKAP2, TMPRSS6, CAB39P1, MORF4L1P1, RP4-814D15.1, RHBDL3, RP11-188C12.2, CH17-296N19.1, RP11-241J12.1, TCF20, GGT8P, DRC11, VEZF1, FCF1P7,
CCT7P1, UBQLN1, RP11-1174L13.2, MTMR10, GABRQ, NACAD, HDAC1P1, RP11-411G7.2, KIF25, OTUD4, RP11-641C17.1, CTD-2339M3.1, RP11-512F24.1, OR5BH1P, SH3GL1P2, AADACL3, SV2A, LRRC38, FLACC1, RP11-170N16.2, AC004893.10, NUDT16L2P, SLC23A2, AUTS2, RP11-8L18.2,
ALG3P1, PLEKHA5, HOXB9, NUAK1, LVRN, RPL7P14, DNAAF9, BX072566.1, ORC2, CNTNAP1, FOSL1P1, HUNK, C1orf146, FHIP1A, RPEL1, UBE2E1, BANF1P1, RP11-624D20.1, TP53BP1, MBNL1, RP3-348I23.3, RP11-57B24.2, AC006987.4, TPM3P1, RP11-162A12.3,
CLDN2, HNRNPMP1, RP11-82K18.2, CTD-2146O16.1, CLIC6, DPRXP3, HDAC1P2, MAP3K4, RP11-328C8.2, RBMS1P1, GJC1, ARK2C, HNRNPA3P15, MTPN, SYCP2L, MINDY4, PRSS48, RGP1, MYOCD, FAM171A1, AC114812.9, BTF3L4P1, RP11-457I16.4, SPDYE2, RP11-240B13.2,
PIP5K1A, AC080125.1, TMEM72, LARGE2, LRP11, RP11-393I2.2, RPS2P41, OR13D3P, RP11-95J11.1, MROH5, POTED, CTD-2017C7.3, AC005351.1, COLEC10, RPL12P44, RP11-81B10.2, H2AZP4, PHB1P2, RP11-91P24.3, RP11-95I19.2, RP11-718B12.5, COX6CP10, RPL7P57, LDHAL6FP, DUX4,
NUTM2HP, RP11-478C1.8, RABGAP1, RCC2, SPDYE11, GABRB2, COX7A2P1, RP3-406A7.5, RP11-692M12.5, AMMECR1LP1, XXBAC-B562F10.11, ZSCAN5DP, CRIM1, AC016909.2, MTCL2, RP11-553D4.2, LAMB1, NDRG4, GTF3AP1, MYBPH, SPDYE21, STAG1, RAC1P7, RP11-460B17.1, SCHIP1,
MTND4LP9, AC013410.1, RANP9, SNRPGP3, ATP5MFP6, CTC-830E23.1, OR52T1P, AC007312.3, MIPEPP1, LAPTM4A, POGZ, IGKV1OR2-108, ANP32CP, CKMT2, VDAC1P11, MED1, MYL6P2, COX5BP2, SEC14L1P1, AC013410.2, PHC1P1, SERBP1P4, RP11-667M19.5, RP4-581O6.1, FABP5P15,
PHB1P21, CYCSP11, OCLM, NCBP3, RP13-225O21.5, MTATP6P24, RP11-692E14.1, LL0XNC01-131B10.2, AC013286.1, ST8SIA3, AC131056.6, RP11-764I5.1, H3P26, RBM17P2, LA16C-431H6.6, CTD-2228K2.2, RP4-612C19.2, RP3-407E4.3, FRMD5, RP4-592A1.2, RP4-800M22.2, NUTM1, RP11-109M19.4, PDE1C, RP11-927P21.6,
RP11-504G3.4, SLC4A3, PRPS1P2, NDUFB9P1, RP11-302M6.4, USP31, PHF5AP1, TUB, POTEB, RP11-356O22.4, EIF4HP1, PCLO, RP11-589M4.4, RP1-145M24.1, KLHL22, YEATS2, SLAIN2, AIG1P1, MFSD1P1, SCMH1, SPTLC3, OR6W1P, CCNJ, AC010878.3

Transcription factor: ZNF827 (zinc finger protein 827)
